STAT1 (signal transducer and activator of transcription 1)
Homo sapiens, ChEA3 tissue library, brain

Content: genes co-expressed with the factor in samples of this tissue

Co-expressed genes (300):
IFIH1, RSAD2, IFIT1, SAMD9L, SAMD9, IFIT3, MX1, OAS3, IFIT2, TAP1, GBP1, TAP2, PARP14, IFI6, EPSTI1, PARP10, DTX3L, CMPK2, UBA7, HERC6, OAS2, IFI44L, HELZ2, NLRC5, ISG15,
IFI16, B2M, CXCL10, HLA-C, IFI44, HLA-A, OAS1, OASL, LGALS3BP, DDX60, BST2, TRIM25, HLA-B, RNF213, RIGI, USP18, PARP12, PARP9, ZNFX1, PSMB8, SAMHD1, PLAAT4, ADAM9, C1R, RTP4,
HLA-E, C1S, HERC5, APOL6, EMP1, TRIM22, SHFL, HCG4P5, ITGAV, GBP3, CTSZ, IRF9, CASP1, SERPINE1, IFITM1, EIF2AK2, DDX60L, XXBAC-BPG246D15.9, DHX58, OSMR, PLXND1, CLIC4, GBP2, EFEMP2, TIMP2,
STAT2, CRIM1, MSN, CD274, LAMP1, HEG1, SCARB2, ITGA7, ADAR, PLSCR1, ITGB1, MYOF, LAMB2, ARHGAP31, FURIN, IFI35, APOL3, CAVIN1, PSAP, CAV1, TGFBR2, GABRQ, SELENON, WDR1, NT5E,
CD164, BTN3A3, ACTN4, HCG4P11, GRN, HLA-DPA1, PIEZO1, TDRD7, TMED7, TLN1, ERRFI1, IFI27, CFI, ERAP1, ITGA3, CSF1, ATP10A, APLP2, LOX, CD44, IL6ST, VCAM1, MRC2, RFTN1, HLA-U,
CFB, CPT1A, FLNC, MYH9, ISY1-RAB43, SEC61A1, C4A, CD59, RHOC, PCDHGC3, LGALS3, PKM, HLA-DRB1, CALR, HLA-DRA, P4HB, PLEC, HLA-DOB, NIBAN2, PYGB, ITPRID2, TAPBP, THBS1, GPC1, MCL1,
LTBP3, GANAB, FLNA, CHST3, ANPEP, SLC4A2, SCARA3, ITPR3, ANXA6, NAMPT, OGFR, CXCL1, PLOD2, S100A11, LIMA1, MLC1, GNG12, GNS, LAMC1, AGRN, TGFA, TNFSF18, IQGAP1, TGFB1, IGFBP7,
ABCD1, SYNM, CARD16, CANX, LGALS1, FOSL2, BATF2, TGFB2, S100A16, FIBIN, PLP2, TAGLN2, TM9SF3, TRAM2, FAM120A, CD74, NEK6, LY6E, TNC, TCIRG1, CCN2, VCL, ERAP2, TPP1, SRGN,
RAB31, WWTR1, ACTN1, PICALM, CD109, LASP1, LIF, TNFAIP2, ENG, ECE1, ARSJ, CHPF, ACADVL, LAP3, MTPN, PMEPA1, CAPN5, ZYX, CAPN2, FGFRL1, ITGA5, PTPRJ, GNB4, SBNO2, LMO2,
SLC12A4, MYO1E, CTSO, SDC4, NNMT, COLGALT2, PLOD1, CCL2, TICAM1, A2M, NACC2, SQSTM1, IFIT5, GJB2, CTSD, CAP1, ITGB5, CLU, INPPL1, BTBD1, ASPH, RRBP1, CCN1, DUSP5, SHC1,
NR3C1, EHBP1L1, UNC93B1, DDR2, PDIA3, RAB5C, HEXB, HLA-H, TNFRSF12A, SLFN5, COPZ2, SPARC, AHNAK, PXN, NID1, SECTM1, F3, LGALS9, IRAK1, MBNL1, ELK3, ATP13A3, SQOR, KLF5, GJA1,
TGOLN2, MOXD1, FAM20C, HTRA1, TRIM47, FKBP9, LRP10, ANXA1, QSOX1, TWF1, TMED10, UBE2H, TIMP1, EIF4G1, FN1, SPRY4, EFEMP1, TXNDC5, PLOD3, ABHD2, PRKCSH, TNFAIP3, CHPF2, GALNT2, MCFD2
